Phenotype: Recurrent oral thrush
Species: Homo sapiens
Database: Human Phenotype Ontology gene annotations
Description: Chronic accumulation and overgrowth of the fungus Candida albicans on the mucous membranes of the mouth, generally manifested as associated with creamy white lesions on the tongue or inner cheeks, occasionally spreading to the gums, tonsils, palate or oropharynx.
Identifier: HP:0009098
Synonyms: Chronic oral candidiasis; Chronic oral thrush; Persistent oral thrush
Parent terms: is a Recurrent mucocutaneous candidiasis; is a Unusual oral thrush

Genes with this phenotype in their diseases (37):
- CD40LG (CD40 ligand): hyper-IgM syndrome type 1 (OMIM:308230, 1/5)
- STAT1 (signal transducer and activator of transcription 1): autoimmune enteropathy and endocrinopathy - susceptibility to chronic infections syndrome (OMIM:614162, 1/5)
- RAG1 (recombination activating 1): Omenn syndrome (OMIM:603554, 1/1)
- AIRE (autoimmune regulator): autoimmune polyendocrine syndrome type 1 (OMIM:240300, 68/68)
- RFX5 (regulatory factor X5): MHC class II deficiency 3 (OMIM:620816, 3/6)
- TRAC (T cell receptor alpha constant): TCR-alpha-beta-positive T-cell deficiency (OMIM:615387, 2/2)
- WDR1 (WD repeat domain 1): periodic fever, immunodeficiency, and thrombocytopenia syndrome (OMIM:150550, 1/6)
- TLR8 (toll like receptor 8): immunodeficiency 98 with autoinflammation, X-linked (OMIM:301078, 1/6)
- CORO1A (coronin 1A): severe combined immunodeficiency due to CORO1A deficiency (OMIM:615401, 1/1)
- NCF2 (neutrophil cytosolic factor 2): granulomatous disease, chronic, autosomal recessive, cytochrome b-positive, type 2 (OMIM:233710, 1/7)
- CD3G (CD3 gamma subunit of T-cell receptor complex): combined immunodeficiency due to CD3gamma deficiency (OMIM:615607, 2/2)
- RAG2 (recombination activating 2): Omenn syndrome (OMIM:603554, 1/1)
- IL2RG (interleukin 2 receptor subunit gamma): T-B+NK- severe combined immunodeficiency due to gamma chain deficiency (ORPHA:276, occasional); T-B+ severe combined immunodeficiency due to gamma chain deficiency (OMIM:300400, 1/3)
- IKBKB (inhibitor of nuclear factor kappa B kinase subunit beta): severe combined immunodeficiency due to IKK2 deficiency (OMIM:615592, 4/4)
- TRAF3IP2 (TRAF3 interacting protein 2): candidiasis, familial, 8 (OMIM:615527, 2/2)
- IL2RA (interleukin 2 receptor subunit alpha): immunodeficiency due to CD25 deficiency (OMIM:606367, 1/1)
- KNSTRN (kinetochore localized astrin (SPAG5) binding protein): Combined immunodeficiency with facio-oculo-skeletal anomalies (ORPHA:221139, frequent)
- PIK3CD (phosphatidylinositol-4,5-bisphosphate 3-kinase catalytic subunit delta): Combined immunodeficiency with facio-oculo-skeletal anomalies (ORPHA:221139, frequent)
- CD247 (CD247 molecule): T-B+NK+ severe combined immunodeficiency due to CD3delta/CD3epsilon/CD3zeta deficiency (ORPHA:169160, occasional)
- JAK3 (Janus kinase 3): T-B+NK- severe combined immunodeficiency due to JAK3 deficiency (ORPHA:35078, frequent)
- DOCK2 (dedicator of cytokinesis 2): DOCK2 deficiency (OMIM:616433, 1/5)
- CD3E (CD3 epsilon subunit of T-cell receptor complex): T-B+NK+ severe combined immunodeficiency due to CD3delta/CD3epsilon/CD3zeta deficiency (ORPHA:169160, occasional)
- ZNF341 (zinc finger protein 341): hyper-IgE recurrent infection syndrome 3, autosomal recessive (OMIM:618282, 3/11)
- AP3B1 (adaptor related protein complex 3 subunit beta 1): Hermansky-Pudlak syndrome 2 (OMIM:608233, 1/1)
- ITPR3 (inositol 1,4,5-trisphosphate receptor type 3): immunodeficiency 133 (OMIM:621254, 1/1)
- ZAP70 (zeta chain of T cell receptor associated protein kinase 70): Combined immunodeficiency due to ZAP70 deficiency (ORPHA:911, frequent)
- MAN2B2 (mannosidase alpha class 2B member 2): Congenital disorder of glycosylation, type 1EE (OMIM:621140, 1/1)
- MVK (mevalonate kinase): hyperimmunoglobulinemia D with periodic fever (OMIM:260920, 2/10)
- IL17RA (interleukin 17 receptor A): immunodeficiency 51 (OMIM:613953, 20/21)
- DCLRE1C (DNA cross-link repair 1C): T-B-NK+ severe combined immunodeficiency due to DCLRE1C deficiency (ORPHA:275, occasional); Omenn syndrome (OMIM:603554, 1/1)
- LCK (LCK proto-oncogene, Src family tyrosine kinase): severe combined immunodeficiency due to LCK deficiency (OMIM:615758, 1/1)
- FOXN1 (forkhead box N1): T-cell immunodeficiency with thymic aplasia (ORPHA:83471, occasional)
- CARD9 (caspase recruitment domain family member 9): predisposition to invasive fungal disease due to CARD9 deficiency (OMIM:212050, 6/17)
- CD3D (CD3 delta subunit of T-cell receptor complex): T-B+NK+ severe combined immunodeficiency due to CD3delta/CD3epsilon/CD3zeta deficiency (ORPHA:169160, occasional)
- TFRC (transferrin receptor): TFRC-related combined immunodeficiency (OMIM:616740, 1/14)
- RORC (RAR related orphan receptor C): autosomal recessive mendelian susceptibility to mycobacterial diseases due to complete RORgamma receptor deficiency (OMIM:616622, 5/7)
- STAT3 (signal transducer and activator of transcription 3): hyper-IgE recurrent infection syndrome 1, autosomal dominant (OMIM:147060, 25/58)
